eisosome filament
Schizosaccharomyces pombe, Gene Ontology annotations

A filamentous cortical structure formed, in S. pombe, by the eisosome component Pil1.

Identifier: GO:0036286
Synonyms: linear eisosome
Parent terms: is a protein-containing complex; part of cortical cytoskeleton; part of eisosome
Aspect: cellular component
Evidence codes: IBA biological aspect of ancestor; IDA direct assay

Genes annotated directly (3):
- pil1 (lipid binding protein Pil1): part of, IDA PMID:21900489; IDA PMID:22869600; IDA PMID:28659415; IBA
- pil2 (eisosome BAR domain-containing protein Pil2): part of, IBA
- sle1 (protein sle1): part of, IDA PMID:22869600
